Disease: Pitt-Hopkins syndrome
Species: Caenorhabditis elegans
Database: Alliance of Genome Resources disease annotations
Description: A syndrome characterized by intellectual disability and developmental delay, breathing problems, recurrent seizures, and distinctive facial features and that has material basis in heterozygous de novo mutations in the TCF4 gene in chromosome 18q21.
Identifier: DOID:0060488
Synonyms: PTHS; severe epileptic encephalopathy, with autonomic dysfunction; syndromal mental retardation, with intermittent hyperventilation
Parent terms: is a autosomal dominant disease; is a intellectual disability; is a epilepsy; is a syndrome; is a Hyperventilation
Child terms with annotated genes: cortical dysplasia-focal epilepsy syndrome (1); Pitt-Hopkins-like syndrome 2 (1)
Evidence codes: IEA electronic annotation

Associated genes (1):
- hlh-2 (Helix-loop-helix protein hlh-2): implicated via orthology, IEA based on TCF4 (Hsa), Tcf4 (Mmu), da (Dme)

Further genes annotated to more specific terms (2):
nlr-1, nrx-1
